# liver regeneration

Organism: Canis lupus familiaris
Source: Gene Ontology annotations
Aspect: biological process
Evidence codes: IEA electronic annotation; ISS sequence or structural similarity

The regrowth of lost or destroyed liver.

Genes annotated directly (2):
- CEBPB (CCAAT enhancer binding protein beta): involved in, IEA
- IL6 (interleukin 6): involved in, ISS

Identifier: GO:0097421
Parent terms: is a liver development; is a animal organ regeneration
